# catalyst

Organism: Homo sapiens
Source: Harmonizome dataset GeneRIF Biological Term Annotations
Set type: biological term
Association: gene-biological term associations from literature-supported statements describing functions of genes
Measurement: association by literature curation

Genes (13):
AKR1B10, ALDH2, C1QBP, CYP3A4, FAS, FCER1A, FKBP1A, ITIH2, PNPLA4, PPIA, RAB5A, RAB7A, TNFAIP6
